Organism: Rattus norvegicus
Source: Rat Genome Database disease ontology annotations
Evidence codes: ISO sequence orthology; ISS sequence or structural similarity

Genes annotated directly (5):
- Cacnb2 (calcium voltage-gated channel auxiliary subunit beta 2): ISO from ClinVar
- Myh6 (myosin heavy chain 6): ISO from ClinVar PMID:25741868
- Scn1b (sodium voltage-gated channel beta subunit 1): ISO from ClinVar PMID:25741868
- Scn5a (sodium voltage-gated channel alpha subunit 5): ISO from ClinVar PMID:10532948
- Slc6a2 (solute carrier family 6 member 2): ISS from MouseDO

Further genes annotated to more specific terms (295):
Abcc9, Ace, Actn2, Agbl4, Ager, Ago2, Agt, Agtr1a, Agxt, Agxt2, Akap6, Akap9, Alb, Ank2, Aopep, Apln, Arhgap10, Armh3, Arnt2, Asah1, Ash1l, Atxn1, Bag3, Best3, Bmpr1a,
C5h1orf185, Cacna1c, Cacna1d, Cacna1e, Cacna2d1, Calm1, Calm3, Calu, Camk2d, Cand2, Casq2, Casz1, Cav1, Cav2, Cd36, Cd40, Cdk6, Cdkn1a, Celsr2, Cep68, Cfl2, Cga, Cog5, Col5a1, Col7a1,
Corin, Creb5, Creld1, Crp, Cs, Csrp3, Ctnna3, Cul4a, Cyp2c6, Cyth1, Dcaf17, Des, Dgkb, Dnah10, Dpf3, Dpp6, Dsg2, Dsp, Edn1, Ehmt1, Epha3, Erbb4, Esr2, Exog, Fbn1,
Fbrsl1, Fbxo32, Fgf5, Fhod3, Fkbp1b, Flna, Flnc, Flt1, Fnip1, Frmd4b, Gabra1, Gata4, Gata5, Gja1, Gja5, Gnai2, Gnb2, Gnb4, Gopc, Gosr2, Gp6, Gpd1l, Gpx3, Grik2, Gsn,
Gtf2i, Gypc, H19, Hand2, Hcn1, Hcn4, Herc1, Hey2, Hgf, Hif1a, Hip1r, Hsf2, Hspg2, Htr4, Igf1r, Il2, Il6, Irf2bpl, Irx5, Isl1, Itgam, Jup, Kcna5, Kcnd3, Kcne1,
Kcne2, Kcne3, Kcne5, Kcnh2, Kcnj16, Kcnj2, Kcnj5, Kcnj8, Kcnn2, Kcnn3, Kcnq1, Kdm1b, Kdm5b, Kif3c, Klhl8, Lama4, Lamc1, Ldlr, Lhx3, Lmna, Lrig1, Lrmda, Lrrc10, Map3k7, Mapt,
Mbd5, Mecp2, Mex3c, Mfap5, Mir29a, Mir29b1, Mir30b, Mmp1, Mmp2, Mmp3, Mmp9, Mybpc3, Mybphl, Myh7, Myl4, Myo18b, Myo1c, Myocd, Myot, Myoz1, Mypn, Myrf, Naca, Nav2, Nebl,
Neurl1, Nkx2-5, Nkx2-6, Nodal, Nos3, Notch3, Nppa, Nppb, Nr3c1, Nucks1, Nup155, Opn1sw, P2rx7, Pak2, Pclo, Pdzd7, Phlda1, Phldb2, Pitx2, Pkd1l1, Pkp2, Pln, Pomc, Popdc2, Ppbp,
Ppfia4, Ppp2r3a, Prdm16, Prkag2, Prrx1, Psmb7, Ptgir, Pth, Ptk2, Rbm20, Reep1, Reep3, Ren, Rhbdf1, Robo1, Rph3a, Rpl3l, Rps2, Ryr2, Scmh1, Scn10a, Scn2b, Scn3b, Scn4b, Scnn1a,
Sele, Serpine1, Setd5, Sgca, Sgcd, Sh3pxd2a, Sirt1, Slc27a6, Slc35f1, Slc4a3, Slc9b1, Slit2, Slit3, Slmap, Smad7, Snrnp200, Snrnp27, Snta1, Sod1, Sorl1, Sox15, Sox5, Spats2l, Sspn, Sun1,
Syne1, Syne2, Synpo2l, Tbx5, Tcap, Tcf21, Tecrl, Tfpi, Tgfb1, Tgfb3, Tgfbr2, Thrb, Tlr2, Tnf, Tnfsf12, Tnni3, Tnni3k, Tpm1, Trdn, Trim37, Trpm4, Ttc39a, Ttn, Ttr, Tuba8,
Twnk, Ube4b, Usp3, Usp34, Ust, Vangl1, Vcl, Vegfa, Vwf, Wdr1, Wipf1, Wnt3, Wnt8a, Wwp1, Xpo1, Xpo7, Xxylt1, Zfhx3, Zfp462, Zpbp2

Disease: heart conduction disease
A cardiovascular system disease that involves the heart's electrical conduction system.
Identifier: DOID:10273
Synonyms: conduction system disorder; heart rhythm disease
Parent terms: is a heart disease
Child terms with annotated genes: Brugada syndrome (43); short QT syndrome (9); atrioventricular block (15); sinoatrial node disease (13); atrial fibrillation (225); catecholaminergic polymorphic ventricular tachycardia (19); atrial standstill 1 (3); atrial standstill 2 (2); progressive familial heart block (4); right bundle branch block (3); Wolff-Parkinson-White syndrome (49)
